succinate-hydroxymethylglutarate CoA-transferase activity
Rattus norvegicus, Gene Ontology annotations

Catalysis of the reaction: 3-hydroxy-3-methylglutarate + succinyl-CoA = (3S)-3-hydroxy-3-methylglutaryl-CoA + succinate.

Identifier: GO:0047369
Parent terms: is a CoA-transferase activity
Aspect: molecular function
Evidence codes: IBA biological aspect of ancestor; IEA electronic annotation; ISO sequence orthology; ISS sequence or structural similarity

Genes annotated directly (1):
- Sugct (succinylCoA:glutarate-CoA transferase): enables, IEA; ISS; IBA; ISO
